Gene set: PMC2481274-pone.0002737.s004.xls-IFNleuk 50 up-reg-Gene Symbol
Species: Homo sapiens
Database: Enrichr library Rummagene signatures
Study: PMC2481274
Set type: gene sets mined from supplementary tables of open-access papers
Resource: https://rummagene.com/

Labelled up (62):
- CH25H (cholesterol 25-hydroxylase)
- CNP (2',3'-cyclic nucleotide 3' phosphodiesterase)
- DTX3L (deltex E3 ubiquitin ligase 3L)
- EIF2AK2 (eukaryotic translation initiation factor 2 alpha kinase 2)
- EPSTI1 (epithelial stromal interaction 1)
- GBP1 (guanylate binding protein 1)
- GBP2 (guanylate binding protein 2)
- GBP3 (guanylate binding protein 3)
- HELZ2 (helicase with zinc finger 2)
- HERC6 (HECT and RLD domain containing E3 ubiquitin protein ligase family member 6)
- IFI35 (interferon induced protein 35)
- IFI44 (interferon induced protein 44)
- IFI44L (interferon induced protein 44 like)
- IFIH1 (interferon induced with helicase C domain 1)
- IFIT1 (interferon induced protein with tetratricopeptide repeats 1)
- IFIT1B (interferon induced protein with tetratricopeptide repeats 1B)
- IFIT2 (interferon induced protein with tetratricopeptide repeats 2)
- IFIT3 (interferon induced protein with tetratricopeptide repeats 3)
- IFITM1 (interferon induced transmembrane protein 1)
- IFITM2 (interferon induced transmembrane protein 2)
- IFITM3 (interferon induced transmembrane protein 3)
- IRF7 (interferon regulatory factor 7)
- IRF9 (interferon regulatory factor 9)
- ISG15 (ISG15 ubiquitin like modifier)
- LAMP3 (lysosome associated membrane protein 3)
- MNDA (myeloid cell nuclear differentiation antigen)
- MX1 (MX dynamin like GTPase 1)
- MX2 (MX dynamin like GTPase 2)
- MYD88 (MYD88 innate immune signal transduction adaptor)
- NCOA7 (nuclear receptor coactivator 7)
- NLRC5 (NLR family CARD domain containing 5)
- NMI (N-myc and STAT interactor)
- OAS1 (2'-5'-oligoadenylate synthetase 1)
- OAS2 (2'-5'-oligoadenylate synthetase 2)
- OAS3 (2'-5'-oligoadenylate synthetase 3)
- PARP12 (poly(ADP-ribose) polymerase family member 12)
- PARP9 (poly(ADP-ribose) polymerase family member 9)
- PLSCR1 (phospholipid scramblase 1)
- PNPT1 (polyribonucleotide nucleotidyltransferase 1)
- PSMB8 (proteasome 20S subunit beta 8)
- PYHIN1 (pyrin and HIN domain family member 1)
- RIGI (RNA sensor RIG-I)
- RSAD2 (radical S-adenosyl methionine domain containing 2)
- SAMD9L (sterile alpha motif domain containing 9 like)
- SP100 (SP100 nuclear body protein)
- SP110 (SP110 nuclear body protein)
- STAT1 (signal transducer and activator of transcription 1)
- STAT2 (signal transducer and activator of transcription 2)
- TAP1 (transporter 1, ATP binding cassette subfamily B member)
- TDRD7 (tudor domain containing 7)
- TENT5A (terminal nucleotidyltransferase 5A)
- TLDC2 (TBC/LysM-associated domain containing 2)
- TRIM14 (tripartite motif containing 14)
- TRIM21 (tripartite motif containing 21)
- TRIM38 (tripartite motif containing 38)
- TRIM69 (tripartite motif containing 69)
- USP18 (ubiquitin specific peptidase 18)
- USP41P (ubiquitin specific peptidase 41, pseudogene)
- XAF1 (XIAP associated factor 1)
- ZC3HAV1 (zinc finger CCCH-type containing, antiviral 1)
- ZCCHC2 (zinc finger CCHC-type containing 2)
- ZNFX1 (zinc finger NFX1-type containing 1)
